Organism: Mus musculus
Source: miEAA, miRBase Seed family mature

microRNAs (1):
- mmu-miR-5123

microRNA set: GUAGAUC
